PAPSS1
Homo sapiens, Harmonizome dataset Pathway Commons Protein-Protein Interactions

3'-phosphoadenosine 5'-phosphosulfate synthase 1. Three-prime-phosphoadenosine 5-prime-phosphosulfate (PAPS) is the sulfate donor cosubstrate for all sulfotransferase (SULT) enzymes (Xu et al., 2000 [PubMed 10679223]). SULTs catalyze the sulfate conjugation of many endogenous and exogenous compounds, including drugs and other xenobiotics. In humans, PAPS is synthesized from adenosine 5-prime triphosphate (ATP) and inorganic sulfate by 2 isoforms, PAPSS1 and PAPSS2 (MIM 603005).[supplied by OMIM, Mar 2008] (NCBI Entrez Gene Database, 9061)

Link: http://www.ncbi.nlm.nih.gov/gene/9061
Set type: interacting protein
Association: protein-protein associations from low-throughput or high-throughput protein-protein interaction data
Measurement: association by data aggregation

Genes (27):
- ACAT2 (acetyl-CoA acetyltransferase 2)
- AHCY (adenosylhomocysteinase)
- ASNS (asparagine synthetase (glutamine-hydrolyzing))
- ATIC (5-aminoimidazole-4-carboxamide ribonucleotide formyltransferase/IMP cyclohydrolase)
- CAPN2 (calpain 2)
- CAPZB (capping actin protein of muscle Z-line subunit beta)
- CTPS1 (CTP synthase 1)
- DHX15 (DEAH-box helicase 15)
- EEF1A1 (eukaryotic translation elongation factor 1 alpha 1)
- FH (fumarate hydratase)
- HMGB3 (high mobility group box 3)
- MSN (moesin)
- MTRR (5-methyltetrahydrofolate-homocysteine methyltransferase reductase)
- NAE1 (NEDD8 activating enzyme E1 subunit 1)
- NRF1 (nuclear respiratory factor 1)
- NSFL1C (NSFL1 cofactor)
- PAFAH1B1 (platelet activating factor acetylhydrolase 1b regulatory subunit 1)
- PPP1R16A (protein phosphatase 1 regulatory subunit 16A)
- PPP5C (protein phosphatase 5 catalytic subunit)
- PTMA (prothymosin alpha)
- SUMO2 (small ubiquitin like modifier 2)
- TATDN1 (TatD DNase domain containing 1)
- TUBB3 (tubulin beta 3 class III)
- UBA3 (ubiquitin like modifier activating enzyme 3)
- UBC (ubiquitin C)
- UNC119 (unc-119 lipid binding chaperone)
- XPOT (exportin for tRNA)
